Gene list: Angioimmunoblastic lymphadenopathy with dysproteinemia
Species: Homo sapiens
Database: Enrichr library Rare Diseases AutoRIF Gene Lists
Set type: genes associated with a disease
Resource: https://amp.pharm.mssm.edu/geneshot/

Genes (149):
ARC, CD79A, CD52, KIT, ITCH, UMOD, DNMT3A, BAD, RAG2, FYN, MYC, TBX21, CHIA, MAL, DSC1, CD274, NODAL, SERPING1, CD38, BCL11B, PAX5, ICOS, CXCR3, VEGFA, PTEN,
CCND3, RHO, IL21R, CTNNB1, GPT, IL10, PDCD1LG2, HP, CD5, RPL22, MIP, KIN, POLE, MAF, SIRT1, CCR4, COL18A1, CD2, CLC, ALK, IL5, PLCG1, CD40, MAK, JAK2,
SAMSN1, TGFB1, ITK, EP300, CRP, BCR, ZBTB7B, EFS, NPM1, MUM1, TNF, PAM, IDS, CD68, CCL11, FH, MAPDA, CD22, IDE, TP53, C3, REN, HDC, IL33R, IL21,
MAPK1, IDH1, CEACAM5, CD19, LEF1, INHA, IDH2, CCL17, PDLIM7, MALT1, VEGFC, MOS, LAT, CIC, CBL, CD163, FOS, FGF2, CXCR5, STAT1, CCL5, PREP, TUBB3, MYB, TET2,
STAT3, TIA1, CD34, RHOA, CARD11, PLN, POLI, BID, PML, SH2D1A, GTF2I, TNFRSF21, COIL, CCR7, IL16, UCHL1, CD80, TNFRSF4, CD200, SRI, CD4, CCND2, BCL2, POR, MARCO,
MKI67, CD28, BCL6, FOXP3, RC3H1, CD7, CD27, IFNG, CDA, SYK, FAS, CD79B, MAG, IRF4, CCR5, GAN, PIP, CXCL13, PCNA, TNFRSF8, ETV6, C5, PDCD1, IL17C
